Gene set: KOG1
Organism: Saccharomyces cerevisiae
Source: YeastEnrichr library PPI Hubs BioGRID 2018
Set type: interaction partners of the named gene

Genes (81):
- UBA4 (Uba4p)
- HDA2 (Hda2p)
- DCP2 (decapping enzyme complex catalytic subunit)
- UBI4 (ubiquitin)
- NNK1 (protein kinase NNK1)
- NOT3 (CCR4-NOT core subunit NOT3)
- LST8 (TOR complex subunit LST8)
- POP2 (CCR4-NOT core DEDD family RNase subunit POP2)
- LSP1 (lipid-binding protein LSP1)
- MAD1 (coiled-coil domain-containing protein MAD1)
- KOG1 (ubiquitin-binding TORC1 subunit KOG1)
- SPO21 (Spo21p)
- PCK1 (phosphoenolpyruvate carboxykinase PCK1)
- SFP1 (zinc-coordinating transcription factor SFP1)
- SCD6 (Scd6p)
- TIF1 (translation initiation factor eIF4A)
- FRT2 (Frt2p)
- VAM6 (Vam6p)
- CDC3 (septin CDC3)
- SAP185 (Sap185p)
- RTC1 (Rtc1p)
- TEF2 (translation elongation factor EF-1 alpha)
- IQG1 (Iqg1p)
- ISW1 (chromatin-remodeling ATPase ISW1)
- BIM1 (microtubule-binding protein BIM1)
- DHH1 (DExD/H-box ATP-dependent RNA helicase DHH1)
- MRPS17 (mitochondrial 37S ribosomal protein uS17m MRPS17)
- KAP123 (karyopherin KAP123)
- SAP4 (Sap4p)
- TOR2 (phosphatidylinositol kinase-related protein kinase TOR2)
- FMP48 (protein kinase FMP48)
- TCO89 (Tco89p)
- MDH2 (malate dehydrogenase MDH2)
- BUB3 (Bub3p)
- PAB1 (polyadenylate-binding protein)
- STB2 (Stb2p)
- SPC42 (Spc42p)
- TEF1 (translation elongation factor EF-1 alpha)
- SSA2 (Hsp70 family chaperone SSA2)
- SPC25 (kinetochore-associated Ndc80 complex subunit SPC25)
- CCM1 (Ccm1p)
- GTR2 (Gtr2p)
- STV1 (H(+)-transporting V0 sector ATPase subunit a)
- TUP1 (chromatin-silencing transcriptional regulator TUP1)
- TIF2 (translation initiation factor eIF4A)
- GCN2 (serine/threonine-protein kinase GCN2)
- FBP1 (fructose 1,6-bisphosphate 1-phosphatase)
- IME2 (protein kinase IME2)
- NPR1 (serine/threonine protein kinase NPR1)
- MKS1 (Mks1p)
- FPR1 (peptidylprolyl isomerase FPR1)
- VPH2 (Vph2p)
- LAM6 (Lam6p)
- PIL1 (lipid-binding protein PIL1)
- RTG3 (Rtg3p)
- TOR1 (phosphatidylinositol kinase-related protein kinase TOR1)
- TMA46 (translation machinery-associated protein TMA46)
- DSN1 (MIND complex subunit DSN1)
- TAP42 (Tap42p)
- HEF3 (translation elongation factor EF-3)
- CRM1 (exportin CRM1)
- YGR130C (uncharacterized protein)
- BCK1 (mitogen-activated protein kinase kinase kinase BCK1)
- HEK2 (Hek2p)
- SDS22 (type 1 protein phosphatase-activating protein SDS22)
- GTB1 (Gtb1p)
- LAS17 (actin-binding protein LAS17)
- KIN2 (serine/threonine protein kinase KIN2)
- MAF1 (RNA polymerase III-inhibiting protein MAF1)
- BIK1 (Bik1p)
- LGE1 (Lge1p)
- PBP1 (Pbp1p)
- CCR4 (CCR4-NOT core exoribonuclease subunit CCR4)
- KSP1 (putative serine/threonine protein kinase KSP1)
- ICL1 (isocitrate lyase 1)
- IVY1 (Ivy1p)
- RHO1 (Rho family GTPase RHO1)
- SKN7 (kinase-regulated stress-responsive transcription factor SKN7)
- CTF19 (Ctf19p)
- GTR1 (Rag GTPase GTR1)
- NPL3 (mRNA-binding protein NPL3)
